Organism: Homo sapiens
Source: Harmonizome
Sets of genes/proteins extracted from pathway figures in research publications using optical character recognition, updated for 2024

PROK1, PROKR1, RCAN1, RCAN2, RCAN3 (PMC2816169__F6; Prokineticin (PROK1) induction of regulator of calcineurin 1 isoform 4 (RCAN1-4) and interleukin (IL-11) (Pathway Figure Optical Character Recognition, ))
FMOD, IRF4, LY96, PCSK9, PMAIP1, SAA2 (PMC3027599__F5; Ingenuity pathway Analysis network 1 depicting relationships among up-regulated genes in SB300 infection group relative to that of SB1117 infection group at 8 hours (Pathway Figure Optical Character Recognition, ))
BDNF, MMP2, NGF, VEGFA (PMC2836529__F3; Neurotrophin actions on the endothelial cell (Pathway Figure Optical Character Recognition, ))
APC, CTNNB1, LRP5, MYC (PMC3075376__F1; Targeting GSK-3 family members in the heart: A very sharp double-edged sword (Pathway Figure Optical Character Recognition, ))
BNIP3, FASLG, IRS1, IRS2, PDK1 (PMC3026473__F2; Diabetic Cardiomyopathy: Mechanisms and Therapeutic Targets (Pathway Figure Optical Character Recognition, ))
MYC, NANOG, NIPBL, RAD21, SMC3, STAG2 (PMC3070859__F1; Cohesin regulates expression of genes that control differentiation, morphogenesis, proliferation, and pluripotency (Pathway Figure Optical Character Recognition, ))
ATF2, FOS, JUN, KEAP1, MAF, VDR (PMC3047086__F9; Suggested modes of the involvement of Nrf2/ARE in the regulation of AML cell differentiation (Pathway Figure Optical Character Recognition, ))
GPI, ICAM1, IL1B, TF, VCAM1 (PMC2882796__F1; Does Activation of the Blood Coagulation Cascade Play a Role in Malaria Pathogenesis? (Pathway Figure Optical Character Recognition, ))
BAK1, CERK, CUL1 (PMC3131157__F6; Manipulation of plant cell ubiquitin pathway by bacterial pathogens (Pathway Figure Optical Character Recognition, ))
HRAS, NACA, PSD (PMC2762009__F1; The Tripartite Glutamatergic Synapse in the Pathophysiology and Therapeutics of Mood Disorders (Pathway Figure Optical Character Recognition, ))
FAS, HK1, HK2 (PMC2757699__F1; Metabolic fate of the 13C-label from [1-13C]-glucose (Pathway Figure Optical Character Recognition, ))
ALOX5, CTNNB1, MTOR, PTEN (PMC3157706__F1; Molecular pathways in LSCs of CML (Pathway Figure Optical Character Recognition, ))
ABI1, ABI2, GAPDH, NPR1, PDK1 (PMC2905205__F1; Signalling routes of copper and hydrogen peroxide (Pathway Figure Optical Character Recognition, ))
FASN, MTOR, STK11, TSC2 (PMC2965861__F1; The AMPK pathway in relation to various molecules (Pathway Figure Optical Character Recognition, ))
FOXP3, JAK3, MTOR (PMC2886808__F1; Signalling through growth factor receptors can activate the PI3K/Akt/mTOR pathway and the JAK3/STAT5 pathway (Pathway Figure Optical Character Recognition, ))
EGF, EGFR, MTOR (PMC2946515__F3; Mutant epidermal growth factor receptor, EGFRvIII, promotes cell survival and proliferation by preferential signaling through the phosphotidyinositol-3-kinase (PI3K) pathway (Pathway Figure Optical Character Recognition, ))
AKT1, CDC42, RAC1 (PMC2831042__F7; Proposed model of neurite outgrowth pathway in postnatal SVZ/RMS-derived neurons (Pathway Figure Optical Character Recognition, ))
C2, C3, C4A, C4B, MASP1, MASP2 (PMC2704572__F1; Complement effectors generated during activation contribute to various mechanisms that limit tumor growth (Pathway Figure Optical Character Recognition, ))
BAD, IGF1, IGF2, MTOR (PMC3061277__F1; Simple schema of the IGF pathway and approaches to its inhibition (Pathway Figure Optical Character Recognition, ))
CBL, FYN, MARK2, NEK9 (PMC2816026__F7; Met signal transduction exploited by InlB from L (Pathway Figure Optical Character Recognition, ))
CAT, DCC, MCU (PMC2866836__F1; Mitochondrial Ca2+ channels/transporters and role in mitochondrial function (Pathway Figure Optical Character Recognition, ))
SHH, SMO, SUFU (PMC3213765__F12; Schematic of the sonic hedgehog signaling pathway (Pathway Figure Optical Character Recognition, ))
BCL11B, CD4, CD44, CD48, RUNX3, TF (PMC2952389__F1; Outline of T-cell development pathway from bone marrow to the thymus (Pathway Figure Optical Character Recognition, ))
CDC42, CDK1, FAR1 (PMC2773630__F6; Molecular interactions during pheromone induced cell polarization (Pathway Figure Optical Character Recognition, ))
ELK1, FGFR2, GRB2, MAP3K1 (PMC2722148__F1; MAPK transduction signaling pathway (Pathway Figure Optical Character Recognition, ))
EGFR, NUCLEOLIN, REN, SKI, TNF (PMC2879143__F4; Signaling cluster and integrin signaling (Pathway Figure Optical Character Recognition, ))
ADO, BHMT, CBS (PMC2849704__F1; Homocysteine metabolism in liver and kidney (Pathway Figure Optical Character Recognition, ))
PCNA, SPR, SSB (PMC2955921__F2; Scheme summarizing the differential effect of PARP-1 inhibition versus silencing on SSB repair via the BER pathway (Pathway Figure Optical Character Recognition, ))
EGFR, KLF11, PDK1, SIN3A (PMC2857022__F7; Mechanistic model of KLF11-mediated tumor suppression and its antagonism by an oncogenic pathway (Pathway Figure Optical Character Recognition, ))
ATF4, ATF6, EIF2A, SELL (PMC3170700__F1; Activation of cellular responses during ER stress (Pathway Figure Optical Character Recognition, ))

Collection: PFOCR Pathway Figure Associations 2024
